Organism: Mus musculus
Source: Gene Ontology annotations
Aspect: biological process
Evidence codes: IEA electronic annotation; ISO sequence orthology

Genes annotated directly (1):
- Megf8 (multiple EGF-like-domains 8): involved in, IEA; ISO

GO term: epiboly involved in gastrulation with mouth forming second
The expansion of one cell sheet over other cells involved in deuterostomic gastrulation.
Identifier: GO:0055113
Parent terms: is a embryonic morphogenesis; is a epiboly; part of gastrulation with mouth forming second
